Organism: Homo sapiens
Source: Human Phenotype Ontology gene annotations

Genes with this phenotype in their diseases (2):
- PHKA2 (phosphorylase kinase regulatory subunit alpha 2): Glycogen storage disease due to liver phosphorylase kinase deficiency (ORPHA:264580, occasional)
- PHKG2 (phosphorylase kinase catalytic subunit gamma 2): Glycogen storage disease due to liver phosphorylase kinase deficiency (ORPHA:264580, occasional)

Phenotype: Increased sarcoplasmic glycogen
Elevated glycogen content in the sarcoplasm (cytoplasm) of muscle fibers.
Identifier: HP:0030232
Parent terms: is a Increased muscle glycogen content
